Disease: sitosterolemia
Species: Homo sapiens
Database: Rat Genome Database disease ontology annotations
Description: An intestinal disease with autosomal recessive inheritance characterized by unrestricted intestinal absorption of both cholesterol and plant-derived cholesterol-like molecules resulting in xanthomas, arthralgia, premature atherosclerosis, and hemolytic anemia with stomatocytosis and macrothrombocytopenia.
Identifier: DOID:0090019
Synonyms: phytosterolemia; plant sterol storage disease; pseudohomozygous familial hypercholesterolemia; STSL
Parent terms: is a autosomal recessive disease; is a intestinal disease; is a Hypercholesterolemia
Child terms with annotated genes: sitosterolemia 2 (1); sitosterolemia 1 (2)
Evidence codes: EXP inferred from experiment; IAGP association of genotype and phenotype; ISO sequence orthology; ISS sequence or structural similarity

Genes annotated directly (2):
- ABCG5 (ATP binding cassette subfamily G member 5): EXP from CTD PMID:11099417; IAGP from ClinVar PMID:11138003; IAGP PMID:11452359; 5 more | susceptibility, ISO PMID:16026620
- ABCG8 (ATP binding cassette subfamily G member 8): EXP from CTD PMID:11099417; IAGP from ClinVar; IAGP from ClinVar PMID:11099417; 6 more
